Set: Lymph_node (part 5 of 5)
Species: Homo sapiens
Database: Enrichr library Jensen TISSUES
Set type: genes or proteins expressed in a tissue or cell type
Resource: http://tissues.jensenlab.org/

Genes, continued:
PARD3, DARS1, KAT14, BAG1, KPNA2, FDPS, RILP, OR4K1, ECHDC1, SLC35A5, SLC7A5, TERT, RPIA, SARNP, FGF13, CR2, SELENOW, DNAAF10, NXT2, NLGN2, SNX7, LAMA4, WNK2, AFAP1, STAMBP,
AGAP1, CPAMD8, NTF3, DPP10, ARMC7, PTEN, GNA14, FMN1, CHUK, PAK1IP1, HAS2, NPR2, RAMAC, TNFRSF21, DCAF12L2, DERA, TECPR1, TSR2, ZNF596, GTF2IRD2, FOXD4L6, ZSCAN20, GPRIN2, MAD2L1BP, MYL12A,
ORC3, METTL22, IPO8, CDC42BPA, H2BW2, SLC10A3, ZNF66, ZNF106, CDK5RAP1, MLF2, DHFR2, RANBP6, NOL11, NPHP4, MTOR, AEN, NIPSNAP1, NELFB, FASTKD4, FNBP4, AP3B1, UBE2J1, F2R, GPATCH2L, TTC31,
CNTLN, EEF2, SLC25A19, SYNJ2, CFH, LSR, DNPH1, F3, WWC1, ALDH1A1, PCF11, ARMCX4, MTM1, MKLN1, FAM171A1, ZNF611, IL4I1, EML2, DYNC1LI1, EXOSC6, EXOSC8, EBF2, CDK19, SARDH, FAM184A,
NDUFA11, CCDC62, MRPS5, GALM, IFT74, NFKBIE, ZNF786, RAPGEF4, OLFML2B, DNASE1L1, TBX10, KCNIP2, RPS4Y2, ALPK3, KIAA0087, CIMAP1B, AGAP2, DACT1, MPP3, PLCH2, HES6, TNN, ARVCF, CCDC32, B3GNT5,
DUSP14, SFSWAP, SUPT3H, H1-10, RRM1, ABCA12, EGR2, SCFD2, NUMBL, HAUS2, HTR3A, SULT2B1, WNK3, ATPAF1, CHST14, GIGYF2, CCDC88C, TMEM87A, DYNLT2, HOXD8, SH3BP4, PDE3A, PCBD2, TOX, RPL9,
P4HA2, REXO4, ATL2, THEM6, PPRC1, ATP13A3, DPH2, MATN2, ARHGAP40, IFT122, RIMKLA, POFUT2, PLEKHG5, MRPL17, PTRH2, JDP2, TUBE1, PDCD11, XPNPEP1, NFE2L3, PHLPP1, MTUS2, THAP11, MAP3K19, ATG7,
CAPNS1, LYAR, PSMD11, NFKBID, IPO7, HSD17B14, P4HA1, ZNF773, HCCS, ESAM, SESN2, MT1F, ADAM15, TRMT9B, UQCC5, ITGBL1, IL18, CYGB, SEC22C, MMP25, OR4Q3, MRAS, C19orf12, REXO1L11P, PARS2,
GNPDA1, VPS26A, ZNF367, MSH3, SAMD10, MFAP3, CCRL2, ZNF740, ZNF185, VAC14, SMURF2, SNCG, TCF21, MAIP1, S100PBP, MED4, LAX1, AHSA1, RCN1, KCNH7, TPM3, ZNF589, XRN1, ZNF502, CXorf58,
SCMH1, ZNF799, DPP4, MTMR12, APOD, FRS3, TTC9, BICDL2, DEPDC1, UBE2V1, WASL, MARCHF7, ZNF688, CNST, TMEM266, SLC16A9, EBF3, NUCLEOLIN, CARTPT, YI025, DCHS2, CD63, DIPK2B, SEC23B, ZFYVE26,
TNFRSF17, LRRC52, NUDT19, FAM234B, NDST2, ATP6V0B, NSG1, ZBTB40, LAIR1, MAML3, BBC3, MICOS10, ZNF616, PHF2, SERBP1, MYEF2, ZNF436, SPMAP1, VSTM2A, ALKBH2, KCTD21, SLC14A1, ASNS, NEU3, HUS1,
NBPF14, DCHS1, GALNTL6, POLR1E, CRYGS, SGMS1, EZR, GGA3, NOAZFP, TBX18, CHAMP1, GPR135, NOA1, SNX22, RARRES2, TRIR, ITPRID2, SLC66A3, PTPN21, ITGB6, PLCD1, PHETA1, SPINDOC, MSANTD3-TMEFF1, ARF6,
TXN, PRKD1, RESF1, RBM8A, FGF11, PMS2, PRCC, PARP8, COX4I1, SHOC2, POP4, ARRB2, EVI5L, PPP1R3B, TMEM160, COX7A2L, SIK2, AIF1L, MS4A6A, TMEM165, SLC41A1, RTKN, HECTD3, PPP1R21, EPHX1,
ZCCHC10, RNF125, MTSS2, INO80B, AC115618, GTF2H1, CORO6, AK7, ATOX1, CLINT1, IGHMBP2, KCTD13, SERPINA5, NPRL2, BAG6, FLRT1, AKT1, PIGF, KRT73, CFHR1, DOLK, NFYB, MUC2, PRTFDC1, SSH3,
SLC5A11, TRNT1, H4C13, ERMN, TRAPPC6A, HEATR5B, YARS1, RAB24, KCNN3, GNG10, FCAR, UBE2D2, LDLRAD4, CRISPLD1, METTL2B, TRAF7, TXNL1, ENOPH1, KCNJ13, AKAP1, ZNF677, ENGASE, POLR3C, SPOUT1, ASF1B,
LHFPL2, DDX47, GATAD1, OGFOD2, ARHGAP6, TTF2, TLN2, GLI3, CHST9, DNAJA3, PARK7, DSC1, TPSD1, ARFGEF1, LYSMD1, METAP1, TNFSF9, SOX11, FOXC1, KRT37, NUTM2D, AKAP12, LRRC70, MIGA1, DOCK8,
OAZ1, RFX1, NVL, RNASE3, HMGB3, ABLIM1, PAK3, ZSWIM3, TMEM80, SERPINI1, IL10RB, CYB561, RAP1GDS1, CAPS2, AMOTL2, TBC1D31, ADAP2, GET3, HCST, DHDH, NUDT7, UBE2M, DYNC1I1, ZNF790, NEURL1B,
PLCG2, CPNE4, RIC8B, PREP, ATAT1, MICAL1, GNAQ, VCF1, FBXL4, PFDN5, DGKQ, ZC3H12A, CHCHD7, CMC4, NDRG2, ENOX1, ZNF765, LOC100996485, CCZ1B, ZNF689, BZW2, ADISSP, CDKN2AIP, FMNL3, MPPED1,
FAM174A, PLK2, ROGDI, TYW2, HAUS8, USO1, FBXO9, MTX1, CTSK, XIAP, ACO1, RRAGA, TIGD6, BAMBI, ARC, IGF1, CCDC93, SULF1, LOC101060360, PNMA3, BSCL2, LHPP, CSF2RA, HAPSTR1, NDUFB4,
SERPINB6, KCTD16, RAB15, MLPH, G6PD, CD244, PJA2, POLDIP3, ZNF619, PEX26, WFIKKN2, SEZ6, NDRG3, NFAM1, MAP4K2, NAALADL1, SLC25A44, TFB1M, LINC02902, PTCRA, GRIPAP1, GIMAP6, ARHGEF11, ATP8A2, PLA1A,
DHFR, CCK, CDH20, RNF122, ADCY9, CSRNP2, NR1D2, PLCE1, EFNB2, CD55, SRPRB, SLC4A8, THAP12, FBXO44, CARD9, CHD1L, BCL2A1, PLEKHA3, SH3GLB1, CARD11, BLNK, TDRD1, INSIG2, SPEF2, LRRC74A,
SLK, LSM2, ACY1, CENPT, PARP6, WDR7, CGRRF1, ARL8A, ANO6, ZNF384, DSCC1, ID4, SMIM20, CALHM3, SHKBP1, DNTT, DAZAP1, GOLGA3, CD1C, ETNK2, CLBA1, A4GALT, IQSEC1, KHDRBS1, ERMP1,
ZNF683, ZNF580, OTUD3, TMEM61, KLHL11, P2RX2, C2orf68, CARNS1, BSDC1, NRBP1, IGF2, FBRS, CDCA2, SRR, LOC389603, PABPC1, ZER1, GCC1, CRP, PRKAA1, DAZAP2, TOM1L2, TRAF4, NKIRAS2, SH3BP2,
AIFM2, KLHL33, TWF1, TNFRSF13C, ATF7, PBLD, ADH1A, KLC3, MT-CO1, ZNF750, CENPW, ZNF891, MED27, METTL8, CYTH4, SEC23A, TMED8, FCER1A, RGS9, C9orf153, ELMOD3, DNA2, CD99, AICDA, FAM8A1,
FMO2, EML4, FBLN2, NIPSNAP3B, PAQR5, SUCNR1, RANBP3, UCN, KRT32, IFT70A, KATNB1, PPP1R26, POU2AF2, GATC, SPIC, NIPAL2, ADGRL3, OR4C3, UBL3, POT1, EFR3A, ACSBG2, MTMR3, RHOG, ANXA7,
KMT2E, ALKBH8, NDUFB1, SCN10A, IRAK4, HERC3, JAG1, DBN1, PRDM4, MRPS26, LYRM7, SMTNL1, FITM1, ARFIP2, RAD23B, CYB5A, THOC3, MAP10, CCDC9, UBB, PLOD2, SYK, THAP6, PPIC, SNRPD1,
RFC1, C8orf58, QTRT1, IL2RG, NAT1, TAF1D, MOSPD2, SAYSD1, AHCY, MAN2A1, PAFAH1B3, ARFGEF2, ZFHX3, BLMH, GCDH, WDR91, SLC30A5, CTSL, UXS1, LINC02907, PRRX2, SEC61A2, LIN7A, DNTTIP1, PIGN,
UCP3, MRPS30, JARID2, CD52, EHHADH, ORC6, MRPL44, LINC01547, LMTK3, SLC38A5, FOXO3, ST7L, BIRC7, PUS10, GPR171, KRTAP27-1, NBPF6, SMARCD3, C12orf57, PYGO2, TJP1, BCKDK, EMD, CUBN, EPHA4,
DPF3, COPE, EAF1, FAM228B, PPP6R1, VCPIP1, DCTN1, DBI, SIRT1, ABCC8, ARNT2, HELLS, SH2D6, RALBP1, GFM1, AP1AR, AGO4, FAM107A, C19orf47, CAMSAP2, DIAPH1, POLR2B, LYSET, ARHGAP22, TLCD3A,
IBTK, CALHM2, CLRN1, ZNF846, SDC1, EXD2, SDHA, BACH1, LAMB3, B4GALT4, INTS5, MAN1B1, PRR32, PDK4, ZNF524, WWC2, PEX7, ME3, KLHL38, LIPH, HIGD2B, TNS4, MRPL16, LRRK1, RSBN1,
SPRYD4, BCDIN3D, MAGEB18, MCTP1, TUBA1A, ADRM1, SLC25A36, GK5, GLS, KLHL9, JOSD2, DCAF4L2, CUL4B, UBE2C, LIMA1, CDK7, CCS, NCKAP1, SDF4, F5, RPL18, EHD3, HID1, BLVRA, ALOX15,
INPP5F, TTC5, CHRNA5, GATD3, MTA2, SNX12, ZCRB1, CCDC47, DUSP23, GC, NOSTRIN, OAS1, ANAPC4, PELI2, NUP214, PEX14, PPFIBP2, ZNF70, SLC25A24, ATP6V1B1, SENP3, DPYSL3, KCNN2, FGD1, TMPRSS11F,
DNAAF2, ATP5MC2, COG4, CUL1, PROC, ERRFI1, ZNF2, TSPAN7, SURF4, ERBIN, KLHL3, TRAPPC2L, TPT1, RAET1E, NFE2, RPAP1, STRN, SEMA4D, TTLL10, SP140, LOC100288332, HINT1, PPIL3, CD151, FTSJ1,
STX4, ARID1A, TMEM68, COMMD5, TSPAN11, FAM53C, MAEA, SH3PXD2B, HTRA2, ARL10, CD300LF, TNFAIP2, ARHGEF17, TCP11L2, CYB561A3, AS3MT, MED30, MRPL40, TMEM242, FHDC1, IL18R1, FXN, TMEM62, SLC22A16, MECR,
GNB4, PHF1, CRYL1, TNMD, HSPA1A, CINP, ZNHIT6, FAM149A, CEP170, PWP1, CDC42BPG, ZFP41, MCM5, VPS26B, TRIM21, ASXL1, DOCK6, PTPRH, ABHD6, RTL5, GJB1, MTMR1, GCSAM, RBBP4, CCNB1IP1,
PRPF39, FANCM, DHRS3, MOAP1, CHST8, S100A16, RBM23, ZNF180, PRKG2, C16orf78, SUPT6H, LYG1, LOX, RNF207, DCXR, PRM3, RGS6, MAGT1, PLEKHF2, ANXA6, NKAP, LILRA6, MGAT1, CARF, FBXW5,
CEACAM1, LBH, PRICKLE4, CCND1, BRIX1, E2F4, GIPC3, ZNF749, USP34, OR6P1, MYH14, MRPS34, CSRP1, CCDC40, DMD, ZKSCAN2, LEP, CORO2A, RRP9, NUDT2, GASK1B, ZNF488, PABPC3, NAA25, MTPN,
EVA1B, ICE2, RAB35, ERGIC2, ST3GAL6, PGM2, TRO, TDRD7, MIB2, TRPM2, EOGT, DCAF4L1, FAR1, NHLRC3, SLC12A4, SULT1C2, ITLN2, ATP6V1C1, CYB5R1, RRS1, OR5L2, DCDC2, PDAP1, BFSP2, TLE1,
RASSF6, NFU1, CBR3, PDE1C, FRAS1, VRK3, ETNPPL, INKA1, AKNAD1, HMSD, BMP3, ANP32B, ATP6V1B2, EFCC1, WDR5B, BIN1, CLPTM1, NID1, CDCA7L, PXMP2, TNFAIP3, PRSS53, NDP, MYRF, ADTRP,
GPBP1, MPZL1, ZNF736, AHR, CBL, URGCP, ZNF791, ADM, PTGDS, NARF, RASAL2, SHLD1, SFXN5, GPR78, BIRC5, POLR3G, ZNF852, PACS1, PTPRK, KIF2C, SELENBP1, NFKBIA, PCDH10, RAB14, CD1A,
ZNF831, SLC40A1, CCNG2, GINS2, ZNF467, CCDC110, TMEM170A, RSL24D1, USP36, FZD10, ACER2, SLC26A7, CCDC28B, GPR82, PET100, PLEKHM2, IDI2, CYP46A1, CIMAP1D, CD300LG, BLOC1S3, GPR183, BCL7C, CD99L2, RAB3GAP1,
SEC22A, WFDC1, E2F2, IER3, ITGA11, MICALL1, SRC, CAPS, FAM186A, HSP90B1, DPM1, CCT4, ANKMY1, ATXN7L3, MRPL55, SYNPO2L, NOL10, MYO5C, TRUB1, ITM2A, POMT2, CDKL5, BAHCC1, DYRK2, GET1,
CELF3, RNASEH2A, MFAP3L, RNF185, PRPF38B, PSMB9, PPIE, COG5, SH3RF3, TTK, FCRL5, UBASH3A, RPL7A, RAD51, AOC2, PBX1, PLAAT5, ZNF274, TBC1D7, FCGBP, LRRC46, RBM19, AGO2, TTC39C, LINC01565,
RIPK3, ACSS1, EBI3, KBTBD7, IFT56, PAFAH2, ISCU, GARIN5B, KATNAL2, RYR3, SLC27A5, RELL1, DCAF5, DCTN3, TNS2, CCDC6, INSM2, TIMM21, ANO1, SOX6, PTGR2, RNASEK-C17orf49, SMOX, HEATR9, PBDC1,
NIPAL3, TEX14, CCNQ, C1QTNF6, EXOSC2, PSD4, FIS1, APOBEC3G, ITGB3BP, P2RX7, DAPK2, PDE5A, CHAC2, SNRPB, TEX10, TNFRSF1A, ZNF587, GGT5, R3HDM2, LOC388813, RBM38, SERPINB10, CADM3, AMY2A, ACTR1B,
CRACR2B, GOLM1, ESS2, SLC7A10, GSN, TRIB1, MRFAP1L1, SWI5, LACTB2, ADAMTSL4, COG8, HECA, CTSS, KCTD11, CYP2D6, PHYHIP, ZNF626, PRKCB, DLGAP4, TCP1, EPS15L1, LMNA, RANGAP1, GPR65, DDX59,
TMF1, TP53INP1, KDM3B, UCK2, SPATA32, RASGRF1, AOC1, RAVER1, HSF4, BICDL1, ANKRD37, IL34, YARS2, SETD3, CC2D1B, AKAP8L, CRAMP1, AGPAT4, CCNA2, ANXA3, LRFN2, PARD3B, KCNC1, RNF141, TGFB3,
CYP27A1, UBTF, FBXO27, ADAMTS7, FARSA, GALNT15, COA1, GALE, HAT1, PPP1R8, HDAC7, IFT54, CDKN1A, PTGR3, PAK2, ATP6V0A1, YIPF1, STARD8, BLTP3B, IPO5, GINS3, ZFP30, C8orf82, SLC25A25, FTL,
GUCY1B1, MTUS1, RNF169, BOD1L1, CRTAP, SLC9D1, PRIMA1, PRELID2, RCCD1, KRT18, ZWILCH, LMBR1, SCAF1, SERINC3, ATF3, PSMD7, HLA-F, RHOT1, TIMM22, DNAH8, MAK, ZNF132, ANXA4, PRKAG1, FASTKD2,
ALOXE3, FGF5, AK8, RBPJ, IFIT3, ZBTB4, DDX41, RNF7, RPUSD3, HCRT, SFT2D1, TIPE2, ZRSR2, TBC1D10B, GHRL, ACTR6, IL33R, CYP1B1, ASB7, MRM1, TFB2M, MBLAC2, EIF3F, MT4, ABTB3,
TJAP1, TSTD2, UBE2J2, MTMR4, ALMS1, PYM1, D2HGDH, TRARG1, LRRC37B, LARP1, EPN1, H3C10, SESN3, HECTD1, GNPTAB, MSI2, LGALS8, TAF1B, QTRT2, RALGAPA2, GOLGA8R, FANCD2, ADH4, SMPD1, IFI27,
ATP7B, TBATA, FABP4, RXRB, SQSTM1, RCBTB2, NSUN4, ANKRD10, H2BC13, PDIA5, NHS, HOXA1, ZNF746, IFI44, LIX1L, MAP2K4, E2F6, POLA2, DRG2, CLEC7A, PPM1D, HOATZ, MRPS14, CYP20A1, H2BC17,
SMAD3, MTR, SLC33A2, S100A1, PDE4D, IMP3, HYAL2, CNIH3, APOOL, CDKN1C, LRRC53, FKBP11, GREM1, PRDM1, IL21R, PPA2, TP53I3, TOR1B, COLEC10, ANGPT4, CCDC163, EPHA8, DHX33, RPF1, DHX37,
FOXP1, ERG28, DHX16, SPMIP9, IPO11, COL4A2, RABL2A, TRADD, INSRR, C2orf80, RNF19A, PSIP1, TPCN1, RPH3AL, RP9, EIF5A2, FABP5, POC1B, ZC3H12B, MRTFA, SH2D3A, IL2RB, ATP6V1E1, MRPS18B, LRRN4,
TIMM10, CARMIL1, RAD9A, B4GALNT4, ADAMTSL2, ZNF30, STX10, BIRC6, HMOX2, SLC22A23, ZSCAN1, H2AZ2, ASRGL1, RNF180, RTCB, ANKRD13C-DT, KPNA1, C11orf68, WIPF2, FCAMR, PIWIL1, ZCWPW1, TCEANC, ZNF706, SUSD6,
SLC25A5, H1-4, USP39, PKD1, LY75-CD302, MAP3K2, NAIP, RRM2B, PPDPF, IRX1, SLC17A9, PAOX, PCDHB10, CD28, IL18RAP, PHYKPL, PTDSS1, PGPEP1L, ELOA2, LOC100506302, RPS24, CCR10, STEAP1, TEKTIP1, NLRP7,
POLD4, C2CD2L, MATCAP1, ACOT4, PLEKHM3, ZNF121, KMT2A, BAHD1, BTBD7, PCBP1, SIGIRR, MGA, NUP160, SHCBP1, POLR2K, LRIT2, CWC22, CXCL2, AGBL5, RNPEP, ZNF385D, PDE7B, APOBEC3A, TDRD15, TRPM7,
MOCOS, KRIT1, TBCD, FHL2, U2AF2, IFT20, PDCL3, PRKCA, TMEM47, KIF23, GPX3, FAM30A, RBM15, RBBP9, THEMIS, ADGRE5, EDIL3, RNF170, CTF1, CD82, SLC17A5, CALM3, CCDC89, FGF2, HECW2,
USP46, FAM168A, CTSF, LRRFIP2, TLE4, PPP1R13B, RHBDF2, WDR4, PRDM11, CNOT8, WDR11, TMEM78, TLK1, SACK1B, INPP1, BMX, DIXDC1, FDCSP, HYI, FMNL1, UBL5, PGLYRP1, GRXCR1, FDFT1, ALDH3B2,
UBE2U, P2RY1, PRKAR2A, RIOK1, RUNX1T1, ALOX12, COL6A2, KHDC3L, GLIPR1, ZCCHC3, LDB2, GIPR, DHX34, ARL5A, ATP2B4, CIB2, FBXO25, WFIKKN1, OR2W3, F2Z352, CBX3, RMI2, SMAD5, FBXO45, MICALL2,
F10, TMA16, KERA, ANO10, MRPL50, SIRT7, ENPP2, ZNF875, CLNS1A, TMEM208, CAMK4, SLC17A4, LRRC28, IRF2BP2, KRT10-AS1, ZSCAN25, TMPRSS11A, ROBO4, NPAS2, AP1S3, Q5VXX5, TBC1D20, ATP10A, SETD5, HCFC1,
VGLL3, IL27RA, CDCA4, LRIT3, MAPK15, CHD2, LRP8, DOCK4, MMP24, HDAC4, MCM2, URB1, ATP6AP1, MRPL51, MRPS10, ANAPC5, KCNJ4, CYBB, GLT8D1, TRAPPC4, FAM135B, ZNF425, FIGNL1, OXER1, TCAF2,
FUZ, DNAJC9, CYBA, BCL11A, KBTBD3, PPCS, MBP, NRCAM, PRNP, IL20RB, GMPPB, MMP19, C17orf78, GTF3C6, PRR13, GATA1, TMEM176A, RLF, LRP2BP, MAPK8IP1, ZNRF3, CRY1, ZNF250, TMEM147, FAP,
STPG1, PFKFB2, HSPA13, NPY2R, DIRAS3, C1orf87, GPATCH2, LETM2, PDZD9, SNRK, TIGIT, TAGLN, JAZF1, USHBP1, UGP2, CCDC171, RRP15, CDK4, DEGS1, STX17, TUBB, ILF3, EDC4, GBP5, FKBP7,
PPP1R15A, OR4F21, ARHGAP25, BIVM, ITPRIP, SBDS, COXFA4, MSI1, NETO2, TRAPPC8, DUSP8, HCAR2, DGLUCY, RNF32, ATP2B1, RGS7, TMEM100, C11orf96, PKIB, S100P, SULF2, FAM53B, OXNAD1, ATP9A, ARPC5L,
CASP5, YIF1A, MDFIC, PPM1A, CFAP418, ZNF251, NPSR1, HEXD, BICRAL, SRSF9, HINFP, MTMR6, ST13, KLHDC4, CD68, RABGAP1L, RDH5, ALB, CERKL, F11R, NOL3, RSPH1, SLC47A1, SLC37A1, OVOL3,
SAR1B, UTP14C, NTAN1, TULP4, TOLLIP, COL20A1, TSPAN18, LPIN2, PSMA4, BCS1L, MAN2B1, RINL, BNIP3L, CES5A, IZUMO2, RTP5, BRAT1, EXOSC5, CFAP47, TMIGD1, UIMC1, MRPL42, ZHX3, BTN1A1, TMEM51,
LARP1B, CMTM8, AGPAT2, PTGIS, PTDSS2, ITGA6, ERGIC3, ACAD8, CNPY1, CD160, DDAH2, ORMDL1, ITFG1, SELENOO, ABCE1, FBN3, CTSW, RGPD4, PLSCR1, MINK1, BTBD3, MMS22L, GATA6, STXBP4, DGCR2,
H2BC21, LRP5L, COCH, HOXB3, ABHD17C, C21orf58, FAM193A, ZNF614, SCD, PARP10, SLC67A2, KIF5A, ARAP1, LRRC72, C5orf58, PLK5, SLC49A3, ENO3, MAT2A, GFOD1, FER1L6, PIP, CENPA, AIRIM, MTARC2,
TBX15, GZMB, SPON2, BTG1, PDK1, ADAMTS15, IRF3, ABCF2, FOXO4, EIF4E3, CPLANE1, ZNF391, FSTL4, LAMTOR3, RAMP2, BCL9L, MT1X, PLA2G2D, SERP2, SYNE2, GLMN, PDZD2, SPATA17, DSN1, PURG,
SMCR8, EXOC1, BEST1, IDUA, TMBIM1, PDZD11, SLAMF7, SNAP23, TOP3A, TUBB4A, LYRM4, ATF7IP, LSM10, F5H898, OXCT1, ARSA, CD276, COPZ1, TERB2, IL12B, PPM1H, H7BYR5, APLP1, STMN4, AASS,
ZFP69, C9orf43, FTO, SERTAD4, RGMA, RUFY4, MTHFD2L, TADA1, TMEM260, GPN3, PHLDA2, KMT2C, GLDN, DCAF7, POLD2, SZT2, STK16, FCHSD1, PAQR3, ALG13, RTL10, FBXL8, PSMD13, KRTAP23-1, C1QC,
LOC100128264, EVPL, RAB34, AHCYL2, FYTTD1, ZBTB2, STX2, DGKD, GPR4, OR2A1, ACTN2, ZNF503, COQ8A, DDX49, IL11RA, SAPCD2, ZNF362, TFIP11, WWP1, HORMAD1, C1orf198, ZNF674, DOCK10, MMP9, WNT8A,
FOSL2, SHARPIN, MLLT1, CDADC1, CYB5R4, ATP11C, CFB, KIF21B, COL4A4, RBM10, PCDHB12, LRRC23, EREG, TXN2, FAH, CBS, CST8, C15orf61, SMPD4, NUDT22, CNN2, TUFT1, OVGP1, FAM241B, SLC60A1,
EMID1, SACK1C, MST1R, PREPL, DMC1, SCAND1, JAKMIP1, RPS28, TCEAL2, SCAMP5, CHD4, NES, GFRA1, OR8K1, KLHDC10, KCNC2, ZNF12, TOX4, SPSB3, NDUFB3, TAF7, ZNF79, AVIL, DNAJA4, SMC6,
SOD1, ACTBL2, SAMD11, RFX7, GGH, SAT2, PYCARD, NPR3, KDSR, CAPN13, CHRDL1, ACTR3, LPIN1, MACROD1, BAIAP2L1, CCBE1, CFAP221, GRAMD1C, KLF2, PIP5K1C, DBT, CLUL1, SBF1, PLSCR4, VPS28,
CLEC10A, RASGRP4, EIF4EBP2, GLCE, KEAP1, PLOD1, TTC28, FGF9, CRABP2, IL1R1, GNG5B, CIMIP2C, NAA38, TBCE, SCLT1, KPNA3, TMC3, SBF2, PHF21B, XIRP1, ANO9, BDH1, PIP5K1B, MCL1, EXT2,
TUBB2B, DOK2, CPSF6, DDX31, MDM4, FZR1, S100A14, SYCP2, LYPD1, YPEL4, RANGRF, COX4I2, C9orf72, WDR88, PHC1, MYL2, CCDC88B, CCN4, CRAT, OTUD7A, ANKRD20A1, TANGO6, PEX12, CYSLTR2, EML6,
PTPRC, SNAPC3, GPR22, ZSCAN29, LRPAP1, CDH22, RPTOR, CD2, GRIK3, PIANP, TRIOBP, CILP2, KLHL6, EPRS1, MAP1LC3C, LOC81691, CCDC43, TTC38, TAF12, TMEM141, OSGEP, SLC39A14, FITM2, RUSF1, BACH2,
RFC5, NXPH1, ARF4, RSRC1, RB1, CEP120, PLN, ZNF354A, HEATR3, KCNE4, TLN1, MRPL19, RFC4, MEP1A, NUF2, RNFT1, MAX, SQOR, CCDC97, ZBTB14, DRC11, DPYSL2, DGAT2L6, GLP2R, CTTNBP2NL,
ARHGEF6, FANCG, MTCH1, DEPDC7, LZTR1, MR1, LCNL1, CRX, VWA5A, SFXN2, INIP, ACAT2, RYBP, SOX4, SCARB2, ZNF235, ENTPD5, OSCP1, CAVIN4, VPS37C, PKD2L2, IL12RB1, ERH, RPL28, KLF5,
HPSE2, SLC39A3, STX19, TPRA1, FRMD8, HCN3, TMEM59, DMAC1, MANEA, ZFR2, MMEL1, PEBP1, PGK1, DNASE1L3, ZC3H6, BAK1, PSMB2, C6orf163, SEC14L5, ZNF583, TNS1, DNAJB4, LGMN, P2RY14, PARP15,
KLF16, GTF2I, KLF10, TM2D1, LRRC58, SF3B2, WDR45, UTP15, PIEZO1, LZTS2, PSMC3, NSUN5, LIMD2, TCHP, HDGFL2, DHRS7C, CCR9, BABAM1, NCBP1, CCDC178, TRIM33, FLVCR2, PSKH2, RANBP17, TLR1,
SPATA2, ARAP3, CPPED1, E2F5, SEMA3D, FBP2, CLDN18, TMEM187, EIF2S3B, PIGB, CAMKMT, RIMOC1, HEBP2, XPO5, HK3, MYBPC2, FN3KRP, KCNH3, BRCC3, ANKRD46, GHR, IKZF5, GSAP, CZIB, EIF1AD,
ROBO1, NOP10, MDH1B, EIF3E, CLDN1, TBC1D16, SPATA24, RSKR, NELL1, CENPB, GLIS3, MIPEP, GTF3C4, ADIPOR1, METTL25B, PPA1, USP37, DPP7, VPS33B, ICA1, SLC20A2, BMI1, ZNF766, HYAL1, JAGN1,
NEK6, ARID1B, CCT5, SLC6A20, MT-ND6, SLC5A5, DCAF8, LCN2, TK1, ZNF76, SFPQ, BBX, TTC7B, DUSP16, ATP6V0A2, CORO7-PAM16, GLUD2, DMRT2, MGAT4A, GAS2L3, OPRL1, NYNRIN, HYDIN, MRPL38, ITGA7,
ELOVL5, APOE, ATAD1, LRBA, PARD6G, EGFL7, PSMC2, DDX3Y, EEF1B2, ZNF7, LRRC3, OSGEPL1, HHIP, STIM1, LRRC61, B4GALT7, SUN2, KRTAP3-2, COX7A1, NMT2, UFSP1, GAL3ST1, ATRIP, MYH11, DLD,
FAM194C, RNF216, SAP18, ZSCAN9, MYO18B, BAIAP2L2, CAMSAP1, PLEKHA1, CARINH, SOCS7, MAFG, GNAO1, ECHDC3, LYPLAL1, SELENOT, LRFN3, ASMTL, GFRA3, SUSD1, USP42, CTSD, AGPAT1, ZNF230, ASB4, CCDC134,
CGN, CELA2A, ADGRG5, LHFPL5, ZNF142, TFAP4, PLAGL2, CDH24, HDGFL3, RUFY1, TP53AIP1, PTGFRN, GHITM, TMEM9, ZC3HAV1, MCM7, NOP2, CIB4, NLRP4, ATF4, IFT27, GRAP, CNGB3, ATG4D, MAP1A,
FGR, C12orf76, TRIP4, BICC1, SLC17A8, DET1, ZNF300, BAG3, FN3K, PSTPIP2, TIMM9, ZHX2, OR4B1, PCNX3, ISLR, PALM3, CD34, GNG4, MAST4, C17orf100, DNAAF1, PNRC1, TBX22, ACSS2, WHAMM,
RGS1, AK9, ANKEF1, TLX3, RAB27B, ZNF280C, POU6F2, PLEKHA7, NACC1, CEP72, GABBR2, RAB8B, ANKMY2, FBLIM1, PHACTR3, IL1RN, ZNF354C, FAM153CP, CLEC14A, NAA35, CYFIP1, DVL1, KDM8, NCOA7, NRF1,
MOSPD3, KIF1B, ENDOV, IVNS1ABP, SOWAHB, RGP1, RNF114, THRSP, PPP1CB, RIOK2, ANXA9, GDPD3, STAP2, PRMT9, TUBA3C, NPNT, TTF1, TACO1, MPLKIP, TFEB, EXO5, DNAJC2, RSPH3, ZFYVE1, C1orf54,
PADI1, ABHD17B, TSPAN15, GPRIN1, BCAT1, BMP4, SLC35B2, KLF7, CYB5R2, MS4A7, ACSM3, SPEG, CX3CL1, PSMD10, ATF7IP2, WDR43, SLIT3, ABI3BP, ZNF320, RDM1, FAXDC2, ANAPC2, TYW3, CUL4A, MED25,
HIGD2A, FSTL5, ERP44, TFAP2D, ARHGAP23, EIF4B, TCAF1, SORBS3, IGFBP5, ARHGEF10L, AACS, RDH10, YJU2, PPIL4, TTC16, TAX1BP3, CSNK1A1, SENP1, TSPAN3, PTPRJ, PRMT3, CCDC25, PAX2, GAA, CRIPAK,
CFAP45, AMPD1, MYO1F, FAHD2B, PIP4P1, PFKL, MAP2K5, ARHGEF3, MARCHF2, ZDHHC14, OCSTAMP, ZNF292, ACTG1, ATP6V0E2, TRAM2, FRMD3, AOAH, TMEM252, WDR24, LILRB2, RWDD3, TMEM39B, PLXDC2, SNRNP35, ZIC1,
CDC6, SFTPC, ZNF641, DHRS1, ALCAM, ZC3H3, KDM3A, CDK8, ZNF134, ZNF605, NEK4, PTPN7, NME1, ZFAND5, COG2, PCGF1, IFI16, COPA, ACYP2, SLC4A2, CERS3, MXD3, RIOK3, LINC01549, PNN,
NOG, SELP, LYZ, CALHM1, MXD4, NUDT16, CDK9, CISH, SPATA45, LPCAT1, ELP5, CALCOCO1, VWA8, KRTAP4-2, GARIN2, EPDR1, CYTH3, EFNA1, SLC12A6, TBC1D3F, PNPLA7, GK, ATG4B, RBM12B-AS1, TMEM120B,
TIMP1, THAP8, SDR16C5, HTR2B, AARS1, TERF1, C1ORF134, ARHGAP11B, KLHL2, TYMP, LSM4, CENPL, RASGRF2, TMEM181, AMIGO1, ILRUN, UBA3, ZC3H7B, TRAM1, RFLNB, GNGT1, REDIC1, LYVE1, UFC1, CHML,
PPP4R1, AIFM3, CCDC3, NPAP1, CDK18, RPS15A, FAM89A, LYPD3, JTB, RNF40, GIP, E7EPV4, CXorf38, ADAMTS2, GUF1, DOCK1, PDSS2, FAM120B, FYRD1, PFDN6, FAM107B, SREK1IP1, PTPN2, C17orf58, UTS2,
NPM1, CCDC83, CHST15, ZNF75A, SPMIP10, CD69, FAM167B, PHB2, ROMO1, AP4M1, CTPS2, RASIP1, PFKFB3, VASP, CEACAM3, C2orf66, MT-CYB, RHOF, COPS8, HACD2, GOT2, ABI2, GABRB1, IGF2R, RPL27,
CRIPT, CHN2, WDR13, TMEM179B, TAPBP, BATF2, ANO2, RINT1, RNASEH1, PCDHB1, LRRC25, SLC9A6, PLIN2, COX7C, MFSD11, HIVEP2, TTC4, FMOD, CCNE2, NBPF4, COA6, MYCBPAP, DAG1, SLC66A1LP, FAM3B,
ELAVL3, ELMO1, PANK2, WDR77, STK17B, ATP2C2, DHX29, BGN, OR5L1, HELT, WDR47, CSRNP3, GABRG3, RAI14, KCTD7, MCMBP, TIMM13, APOC3, XKR8, RARG, GPC6, ZNF439, IFT81, ZDHHC13, ADIRF,
PJA1, ASXL2, GZMH, LAMB4, SLC13A1, SCYL1, PHETA2, PAGE3, NCKAP1L, SUMF2, SAMTOR, KASH5, LRRC71, SLCO4A1, SEC24C, MAGOH, PSMF1, RAD54B, ZBTB24, SRSF2, ZFX, MORC3, RCN2, CARMIL3, MGAT5,
ATP6V1F, CHURC1-FNTB, TMEM186, BLM, SNX24, TCTA, SURF1, TRIT1, NABP2, MARVELD2, INHBA, THAP7, NOL6, FBXO38, EGF, DDX10, GSDMD, BUB3, UPRT, BHLHA15, NUFIP1, VIPR1, SEPTIN5, TRPC7, KRTAP24-1,
IQCK, BTBD19, NRIP3, DSTYK, PORCN, ADAM9, GATM, ZNF837, SMYD3, RPL32, NEK9, SNN, NDUFB7, COG6, GARIN5A, FLT3, MRPL1, ARPP19, MAPK11, XPO1, PECR, IFT43, SOX9, TASOR2, TRIM23,
EDEM2, SPATS2, HMMR, LY6E, C1orf74, MOV10, IFFO2, DHX57, CPSF4L, SCAI, WDR41, H2AC25, COL25A1, PDCD7, THAP1, DENND4C, DGKZ, CHD7, CPT1C, CHRDL2, AQR, USP48, SEPTIN12, MEI1, BIRC3,
ERC1, DNAH1, PKHD1L1, PIK3CG, PHRF1, FABP3, DENND1A, CAT, PLAA, BOK, NR5A2, CARD8, ZFYVE27, CACNG5, IQUB, RPL10, PRIM1, MYBL1, AP3D1, MYO9B, PLP2, GAB4, H3BQZ7, FAM50B, CEPT1,
GAR1, FOXJ3, PRPF38A, SEMA6C, ZSCAN12, GNL1, SPAG4, ARL14EP, ZNF213, SLC1A1, CER1, DSG2, CEP192, KAT2A, ZNF804B, INVS, CDKL3, PURA, SLAIN2, AKIP1, PRKAR1B, RWDD2A, ARHGAP42, PRPF4, FOXO1,
PDLIM1, HYCC1, RAB25, TFF1, EFS, DEPDC1B, MIIP, LAG3, YY1, S100A11, DDX21, MISP, DCK, FKBP14, AMN1, CGREF1, CD3E, SELENOF, RASAL3, ZNF202, ATXN1L, RCN3, MGMT, PKD2, UBAP1,
STX7, ABCB8, RBMX2, NYAP2, SLBP, INPP4B, KDM1B, KAT5, VPS33A, ZWINT, ZNF670, CEP131, FCRL2, MRPS9, SDHAF1, SAA1, GNRH1, CHMP1A, UBE2B, ZCCHC8, RRAS, IKBKG, TSPYL2, PIGR, ASB2,
CCDC51, SLC22A17, CLC, CYP2C8, SERPINA9, POLR3F, ARPC3, FBXO10, PSMB10, STIM2, MME, GNS, IFT46, MAP3K4, CCNB2, RIGI, MYG1, TSHZ2, COQ4, FGFR2, GCN1, JAM2, ELF3, AKAP6, FAM163A,
PCYT1A, DIRAS1, FADS6, KIF1C, MAGI3, XAB2, NYAP1, ACADS, TICAM1, SYPL2, ADAMTS17, DNAJB7, DEXI, USP5, CIPC, ZNF585A, VNN3P, POTEH, E7EMW9, SETD9, FCGR2B, ARFGAP3, ZFTRAF1, KRT9, ACKR3,
CD180, HIVEP1, IL9R, ENDOG, ERBB2, PRKACB, STX16, SLX4, DNAJC16, STEAP4, GALNT16, PTPN22, CHMP4A, P2RX4, AMDHD2, LILRA2, ZNF408, ADAD2, KRI1, USP17L18, SNUPN, RUNDC3A, TBL1X, SLITRK3, ORC1,
NR1D1, AGAP6, RECK, TLR2, SLC51A, FAM219A, ANGPT2, PLAAT1, CEP41, NFXL1, CCR5, AL354898, PTPRO, THOC5, KLHL27, HNRNPLL, GRAMD4, SFT2D2, MDFI, ADGRL1, QDPR, GPRC5C, VEGFD, FADS1, CCT6B,
NALF2, MAS1, NAGLU, ZNF223, REX1BD, CLPB, NKX2-8, CMPK1, RNF20, GIMAP1, TPP2, SOS2, UBE2I, DPY19L4, KAZALD1, ZNF783, WDR27, KIRREL2, SYDE1, PASD1, BCAT2, REP15, RIBC1, MYO10, C1GALT1,
PICK1, MPZ, AVPI1, ADAM23, MPRIP, KY, ITSN1, RNF10, U2AF1L4, UCN3, ALAD, HSCB, SMIM23, LGALS3BP, GID8, PDS5B, RGS14, ACOX3, POGLUT1, PEX13, FAM151A, POC1A, NINJ2, ODAD3, MSS51,
SPATA20, PGGHG, PODXL, SLC46A2, MEA1, AGAP5, ZNF454, SASH3, CD53, CDK5, H1-8
